Gene list: GO:0098803
Species: Homo sapiens
Database: Enrichr library Jensen COMPARTMENTS
Set type: proteins located in a subcellular compartment
Resource: http://compartments.jensenlab.org/

Genes (77):
- BCS1L (BCS1 ubiquinol-cytochrome c reductase complex chaperone)
- COX4I1 (cytochrome c oxidase subunit 4I1)
- COX4I2 (cytochrome c oxidase subunit 4I2)
- COX5A (cytochrome c oxidase subunit 5A)
- COX5B (cytochrome c oxidase subunit 5B)
- COX6A1 (cytochrome c oxidase subunit 6A1)
- COX6A2 (cytochrome c oxidase subunit 6A2)
- COX7B (cytochrome c oxidase subunit 7B)
- COX7B2 (cytochrome c oxidase subunit 7B2)
- COX7C (cytochrome c oxidase subunit 7C)
- COX8A (cytochrome c oxidase subunit 8A)
- COX8C (cytochrome c oxidase subunit 8C)
- COXFA4 (cytochrome c oxidase associated subunit FA4)
- COXFA4L2 (cytochrome c oxidase hypoxia associated subunit FA4L2)
- COXFA4L3 (cytochrome c oxidase associated subunit FA4L3)
- CYC1 (cytochrome c1)
- FOXRED1 (FAD dependent oxidoreductase domain containing 1)
- MT-CO1 (mitochondrially encoded cytochrome c oxidase I)
- MT-CO2 (mitochondrially encoded cytochrome c oxidase II)
- MT-CO3 (mitochondrially encoded cytochrome c oxidase III)
- MT-CYB (mitochondrially encoded cytochrome b)
- MT-ND1 (mitochondrially encoded NADH dehydrogenase 1)
- MT-ND2 (mitochondrially encoded NADH dehydrogenase 2)
- MT-ND3 (mitochondrially encoded NADH dehydrogenase 3)
- MT-ND4 (mitochondrially encoded NADH dehydrogenase 4)
- MT-ND4L (mitochondrially encoded NADH 4L dehydrogenase)
- MT-ND5 (mitochondrially encoded NADH dehydrogenase 5)
- NDUA7
- NDUFA1 (NADH:ubiquinone oxidoreductase subunit A1)
- NDUFA10 (NADH:ubiquinone oxidoreductase subunit A10)
- NDUFA11 (NADH:ubiquinone oxidoreductase subunit A11)
- NDUFA12 (NADH:ubiquinone oxidoreductase subunit A12)
- NDUFA13 (NADH:ubiquinone oxidoreductase subunit A13)
- NDUFA2 (NADH:ubiquinone oxidoreductase subunit A2)
- NDUFA3 (NADH:ubiquinone oxidoreductase subunit A3)
- NDUFA5 (NADH:ubiquinone oxidoreductase subunit A5)
- NDUFA6 (NADH:ubiquinone oxidoreductase subunit A6)
- NDUFA7 (NADH:ubiquinone oxidoreductase subunit A7)
- NDUFA8 (NADH:ubiquinone oxidoreductase subunit A8)
- NDUFA9 (NADH:ubiquinone oxidoreductase subunit A9)
- NDUFAB1 (NADH:ubiquinone oxidoreductase subunit AB1)
- NDUFAF1 (NADH:ubiquinone oxidoreductase complex assembly factor 1)
- NDUFB1 (NADH:ubiquinone oxidoreductase subunit B1)
- NDUFB10 (NADH:ubiquinone oxidoreductase subunit B10)
- NDUFB11 (NADH:ubiquinone oxidoreductase subunit B11)
- NDUFB2 (NADH:ubiquinone oxidoreductase subunit B2)
- NDUFB3 (NADH:ubiquinone oxidoreductase subunit B3)
- NDUFB4 (NADH:ubiquinone oxidoreductase subunit B4)
- NDUFB5 (NADH:ubiquinone oxidoreductase subunit B5)
- NDUFB6 (NADH:ubiquinone oxidoreductase subunit B6)
- NDUFB7 (NADH:ubiquinone oxidoreductase subunit B7)
- NDUFB8 (NADH:ubiquinone oxidoreductase subunit B8)
- NDUFB9 (NADH:ubiquinone oxidoreductase subunit B9)
- NDUFC1 (NADH:ubiquinone oxidoreductase subunit C1)
- NDUFC2 (NADH:ubiquinone oxidoreductase subunit C2)
- NDUFS1 (NADH:ubiquinone oxidoreductase core subunit S1)
- NDUFS2 (NADH:ubiquinone oxidoreductase core subunit S2)
- NDUFS3 (NADH:ubiquinone oxidoreductase core subunit S3)
- NDUFS4 (NADH:ubiquinone oxidoreductase subunit S4)
- NDUFS5 (NADH:ubiquinone oxidoreductase subunit S5)
- NDUFS6 (NADH:ubiquinone oxidoreductase subunit S6)
- NDUFS8 (NADH:ubiquinone oxidoreductase core subunit S8)
- NDUFV1 (NADH:ubiquinone oxidoreductase core subunit V1)
- NDUFV2 (NADH:ubiquinone oxidoreductase core subunit V2)
- NDUFV3 (NADH:ubiquinone oxidoreductase subunit V3)
- PMPCB (peptidase, mitochondrial processing subunit beta)
- SDHA (succinate dehydrogenase complex flavoprotein subunit A)
- SDHB (succinate dehydrogenase complex iron sulfur subunit B)
- SDHC (succinate dehydrogenase complex subunit C)
- SDHD (succinate dehydrogenase complex subunit D)
- UQCR10 (ubiquinol-cytochrome c reductase, complex III subunit X)
- UQCRB (ubiquinol-cytochrome c reductase binding protein)
- UQCRC1 (ubiquinol-cytochrome c reductase core protein 1)
- UQCRC2 (ubiquinol-cytochrome c reductase core protein 2)
- UQCRFS1 (ubiquinol-cytochrome c reductase, Rieske iron-sulfur polypeptide 1)
- UQCRQ (ubiquinol-cytochrome c reductase complex III subunit VII)
- WDR93 (WD repeat domain 93)
